GATA3 24758297 CHIPSEQ MCF7 HUMAN
Homo sapiens, ChEA3, literature ChIP-seq library

Content: genes bound by the factor in one published ChIP-seq study

Putative targets (1849):
ABCA17P, PHF13, IFIT1, HUWE1, GADD45A, SH3BP2, AMIGO2, SPTBN1, FDFT1, RUVBL1, TTC9, SCARNA5, CYTH3, WASHC4, GREB1, DEK, TRERF1, PRKRIP1, ETFDH, VPS72, GPR87, TMED4, PRELID3A, PLA2G2A, PI4KB,
DNMBP, RBM15, SLC39A9, USP25, USP44, SOAT1, CTSL3P, MIR1258, CA12, TACO1, VAMP4, SOCS2, DDIT4, LMCD1, CCN3, NFIL3, MTF1, PCMT1, MTFR1, CBLL1, AZIN1, RPN2, CITED2, AMER2, MYCBPAP,
ZNF804B, AP3M1, BTN3A3, KAT6B, CIB2, PLCD3, OSBPL8, TAS2R13, GRID1, ROBO1, LHFPL7, PALM2AKAP2, TMEM64, DAPK1, CSRP1, HAPLN2, TRIM25, INTS1, CDK18, PIK3CA, DLGAP1-AS1, CRAT, PPARD, MTDH, CLYBL,
PRUNE1, SMPD4, CRYGA, CSF1R, RGS22, KRT32, VAMP5, LSM11, ALDOA, EIF2AK1, SPINK4, BOD1L2, WWOX, F2RL1, VPS54, TAF11, PLA2G4D, FKBP4, CUL4B, CTNNBL1, ZBTB43, SAA2, TMEM86A, HBEGF, KLHDC4,
TRPV2, ELMO3, FSCN1, RHBG, AGFG2, CHD3, UBE2H, VIPAS39, DSTN, KCTD3, H3C3, ZC3H14, ZHX3, MIR638, MIR365A, CDC42EP4, SACK1A, KEAP1, MS4A7, HCAR1, RAET1L, ARL4A, FARP2, PRKAG2, CD55,
CREB3L1, SNED1, PXMP4, SPSB1, CST6, DECR1, SIDT1, GMFB, ZNF764, SLC7A5, PABIR2, CIDEC, HBS1L, PTER, ZC3H8, TRAF4, TMEM120A, GNG3, DNASE1, DIO2, AIF1L, CENPC, TP53INP2, CAPN14, GSTP1,
RHOD, UPRT, GNAT3, GMEB1, POFUT1, FRS2, DAAM1, ATP6V1G2, SLC10A3, LMBR1, CALCOCO2, ANKS6, UGT1A6, KPNA2, MDH1, SEMA3B, KLC1, SRPK1, RNU4ATAC, PPP1R15B, PABPC1, ACAD11, MRPL30, CT62, STN1,
CTXN1, CEACAM22P, CAPNS1, OSCAR, MINDY3, ASPRV1, NHERF1, MESTIT1, GSK3B, MED23, ABHD11, HLTF, ANXA9, DUT, SLC44A1, PAK4, SESTD1, PFDN1, IGSF9, DUSP5, AMOTL1, TMC1, KLHL28, ZC3H15, BPESC1,
SNX29, PPP2R3C, MAT1A, ATRIP, NFE2L2, PPP2R5E, ZNF703, HK1, TMPRSS13, SERPINA11, CASP14, MAGI3, BAHCC1, SHISA9, DHRS7, RHOU, NPTN, SEMA5B, MIR181B1, UBP1, SPAM1, DRC11, ST3GAL2, LTBP1, ST6GALNAC4,
SLC25A3, IDE, SGK3, AKIRIN2, CRYGS, MBNL1-AS1, FAM3B, NBEAL2, HMGCR, MSI2, REEP5, TINAGL1, PSMA4, ADIPOR2, ZNF322, EIF4B, CCDC88C, CEBPA, MIR617, IRX5, SLC66A3, IQSEC2, SNORA11B, MBOAT2, OLFML2A,
ATP5IF1, CPA6, AP2S1, DSTYK, EDARADD, ARHGAP40, ARGFXP2, CLPTM1, ZNF76, THOC7, PTMS, TSPYL5, ANP32A, TBL1X, ZNF292, PDZD2, TPM4, TRIM7, B4GALT1, SYNPR, TRA2B, NAGK, MR1, PEF1, MRPL46,
HDAC11, S100P, EIF2AK3, BTG1, ABCA4, COX6C, ACAD9, POLD4, TNS1, TOR1AIP1, NME1-NME2, SEL1L, CYP1A1, PDS5A, GARS1, PHOSPHO1, UGCG, GALNT3, DBF4B, DBT, GGA2, GASK1B, LY6E-DT, SLC17A9, ALAS1,
MIR630, SPRY4, NPLOC4, FMO9P, CTNNAL1, PTGES, COLEC12, DERA, HPD, FOXK2, ACP6, PLEKHF1, LIPT2, FAM131A, PRKG2, TM7SF2, RMST, SLC35A2, H4C3, SAMD8, POLR3C, CSF3R, PHACTR4, CFB, ADO,
TXNDC5, PCK2, PGC, SACK1B, TTC19, SEMA3F, PIP, NDUFAF4, ZNF688, TUBB, MFAP4, LAMP1, ATP6V0E1, TBC1D10A, RIPOR3, TLE1, SULF2, CAPN1, PPM1H, C18orf63, ITGAV, NSUN6, LAPTM4B, BACE1, S100A16,
ANXA2, CRYBG1, MYOF, CNIH4, INSIG2, RORC, ARV1, CATSPER3, HBA1, PNOC, MZT2A, CRYBA2, DMXL1, THSD4, SNX13, HYMAI, NPTX2, LPIN1, FAM43A, ABCB9, MIR301A, MYO1B, AP3D1, NRP1, SPG7,
PANK1, DCP2, METAP2, TTC13, ZNF507, TFAP2C, SLC38A2, DDR1, OBP2A, MYBPH, YPEL2, PTGR1, PTP4A2, LCOR, IKZF2, PLPP4, BCL10, CFI, SLC39A10, S100A12, TMEM107, FLOT1, SNORA50C, DPP9, BFSP1,
PLEC, GLTP, BSG, HAT1, IRF2BP2, CYRIB, DEGS1, COMMD1, ABCF1, CD164, CKS1B, EIF4E, KIF3B, BARX2, EBP, FBXO43, ATP6V0A1, TMCO4, TES, SHISA5, ABCC2, FOXN3-AS2, N4BP3, ACTR1A, TGFBR3,
ITGA8, TFF3, CHGA, HTR5A, TMEM177, NAPEPLD, NPY1R, ZNF385A, SVEP1, DRC4, SLBP, SDC4, KAT2B, SLC16A5, KLF7, ELOVL5, FAM20B, LINC00222, B4GALNT3, COX5A, SRP72, TBCA, CYP2C18, SH3BP5, AHSA1,
ITGA2, ATG16L1, CD109, SORBS2, ZNF792, JARID2, ATG9B, TSLIG1, GPRIN2, POLR1B, ITLN2, DHRS1, AVIL, BCL7C, ST6GALNAC1, AIP, SMG7, DPF2, COG6, CNNM3, H2AJ, SLC5A11, EAF1, PPEF1, GABRR1,
ARRB1, RANBP9, PEDS1, TTC39A, PPT1, ILF2, ATP8B1, LINC00160, ZNF689, PRKAG3, AMMECR1L, GPT2, SRP54, MIR199A1, ADAM12, LSM14A, GPR39, PEX3, CFLAR, CPOX, RBM8A, ODAD1, CDH1, CCT5, HOXB5,
CCND3, TTC8, EFHD2, MIR200C, IGFBP4, GMNN, BMP8B, MIR326, GEN1, HECW2, CPEB4, TBR1, KRABD2, RADIL, GRINA, MIR1182, AP3S2, SCARNA6, IGF1R, KCNN4, DNMBP-AS1, RAB9BP1, RAP2B, LAMB1, METTL17,
TFB2M, PNLIPRP1, CRIM1, HDDC2, SMG5, GNAT2, USP3, KCNJ13, PSMB2, INO80, INSL6, REEP3, TRIM8, SOX2, S100A10, BRI3BP, ANKRD1, BBS1, NME2P1, ATP2A3, INTS4, MTA3, CNR2, IFT122, PRSS16,
BIRC5, TOMM40L, PROCA1, OAS3, ARHGEF11, SPART, NCAPH, DCUN1D3, DOCK11, JUP, CASQ2, BCKDHA, CLK4, MYOG, FTH1, GRHL1, THUMPD2, PIM1, BTG2, EPHB6, PRLHR, EEF1A1, KRT13, RSBN1, SLC11A2,
SLC7A8, SLC35E1, CYP3A43, SMOC1, ACP2, DCAF15, PIKFYVE, E2F8, RMI1, CCDC86, LSM5, HS6ST2, RAB9B, AAK1, FAM169BP, ACBD6, CSF3, ALKBH1, SCAPER, NTN1, SPRED2, ITM2C, FBXO11, LRRTM2, LFNG,
BCR, BMP5, SDR9C7, RNF103, SLC7A1, SNORA70F, HOMEZ, EFNB2, IVNS1ABP, RNF10, NHSL1, TBKBP1, ABLIM3, VSTM2L, GLI3, CKB, NPW, IL26, SPATS2L, RNF213, DCP1A, RRM2, FASN, POLR1C, OR4D1,
ZNRF1, CD2AP, PPP1R14C, ACSM1, OTUD1, IGDCC3, ADARB2-AS1, COL12A1, SRGAP3, EEIG2, TMEM171, TBC1D8, ISOC2, GPER1, GNB1L, TNRC18, IFIT5, CKS2, RAD51C, PLIN1, IL1R1, MIR21, ZNF419, FURIN, CD58,
AZI2, TMEM205, ALDH2, WDR53, WDR1, BIN2, SLC7A4, TMEM161A, DENR, PPP1R3C, CRYGC, CNIH1, WIPI1, LINC00339, TUBA1C, PHF12, SPATA17, MAGI1, RANBP2, NEUROG3, TRIM62, TUBB1, SDF2L1, MIR761, PRSS41,
TDG, DNAJA1, POLR3B, EHD4, CATSPERB, ECH1, STON2, GJA3, GABRP, ZXDB, CREBZF, TNK2, SYDE2, SEC22B, RAB3IP, BST2, DCLK2, KRT73, THAP3, HIVEP2, YWHAQ, LEO1, GUCA2A, ACVR2A, RPH3AL,
HAO2, TARS2, FOXC1, LINC00173, FMN1, TACSTD2, CIPC, SPATA9, C1QTNF9, CALML5, ABHD4, HAPLN1, CDIPT, PLCB1, PRRT3, SLC60A1, AJAP1, GALK1, GSTCD, RNASE7, PKD2L2, H4C5, MGLL, PPIC, LRRFIP1,
PRKCI, VSIG10, KCTD15, DUSP2, SGMS2, ZNF750, COMTD1, HIF1A, ZNF785, PPP2CA, MAPK9, NIPAL2, RAD51B, MTMR4, F7, GBA1LP, NIPSNAP1, SCUBE3, PTPN4, CELA2A, SIK3, SIN3B, ARFGAP2, MLPH, KLHL23,
TMSB4XP8, BEND3, PSCA, PRTFDC1, SLC9A3, MBNL1, TF, PSMB5, GDF6, DNAAF5, SNORA33, KMT5C, RHBDD1, POU5F1, SLC25A29, PLEKHA6, KCNG3, KLC2, PCDHA13, TSLIG3C, GFRA1, GBP2, NKAIN1, PLAC8, AKAP1,
MAPK14, SLC25A24, MARVELD3, TOR2A, RGS3, XAF1, SLC35D1, ATP8A1, PSMC6, ZNF737, GPR45, CALM1, TSPAN15, CHST6, QSOX1, ADCY5, BLNK, GPD2, KHNYN, CRADD, N4BP2L2, TTC31, SLC2A3, SEMA4C, NTSR1,
MIR147B, NUAK2, PERP, MTA1, UBR5, CXCR5, IRF1, B3GALNT2, SMPDL3A, TAOK3, EXOC6B, PATJ, SOX9, ANKRD2, RSU1, LMOD3, HAAO, PTPN21, WNT10B, GRAMD1A, SIL1, IL17RE, TPD52, VPS36, VSX1,
COBLL1, IL19, ZC3H12D, CCR5, TP53TG5, H2AC8, SLC7A6, ZNF740, CNBD1, TDH, TMEM220, TRIL, AMN1, NKG7, CD276, THEM4, CGN, RNF43, MIR554, SYNE2, TTC23L, HPDL, IGFL4, IL36B, HYCC1,
CD4, RNASE4, STEAP3, ESPNP, LAG3, CHPF2, NDUFS3, PA2G4P4, NBN, OR4K5, KCNK1, METTL13, TUFT1, MACROD1, FANCI, SRI, HCN4, WDR74, ESR1, LARP4, EFNA3, ZNF662, MYORG, NRK, ROPN1B,
BTF3, FOXN4, BRD3, XYLT1, FAM110A, MON2, PPM1A, CCDC82, ATP6AP1, HEXIM1, WAC, PIPOX, EDN1, NEAT1, FBXW11, MIR142, MAP4, CENPL, FBXL18, SLC1A5, MIR339, PIP5K1A, CDK5RAP2, STARD4, ITPRIPL1,
CHRD, EIF2S2, JAML, BMP7, PREPL, MED12L, RIPK2, CALCR, MND1, IGFBP7, ATG16L2, CUEDC1, FGD5, PRPF38B, RIGI, UPF2, RSAD2, TM4SF4, PGS1, PIGY, PLEKHH2, SNORD114-2, BCAR4, B3GNT6, KMO,
HACL2, VEGFC, ARID1A, RPL23AP32, SHTN1, RPTN, MAL, EFCAB14, RASAL3, CTBP2, OBSL1, ZMAT4, COQ5, GLRA4, CYP4F11, SDR42E1, ITGB6, GLG1, GTF2IRD1, SLC16A6, PLD1, ZNF710, NAALADL2, SLC7A2, CDHR1,
MAN2A1, CRYBA1, MACC1, ZNF669, CYTIP, AAGAB, WDR93, PRELP, WNT7A, HSD17B4, DBN1, TBC1D12, KRT3, ZBED2, PPP1R3F, ITSN2, IGHMBP2, DLC1, CNNM4, ATF1, MUCL3, GOLM1, KLF9, SPINK1, LMNTD1,
ZHX2, BHLHE40, ARHGEF6, ATOX1, ZNF655, C9, ATG14, IMP4, EPYC, PDCL3, WNT6, IL20, YLPM1, AKT1S1, VCF1, XPO1, IL23R, DGAT2, ACP3, SH3YL1, LEMD3, PRKAB2, MIR365B, ZBTB6, SNAI2,
NFATC2IP, BDKRB2, ADCY9, RHBDD2, TSPAN5, MPP7, MRPL48, PLCXD3, IL12A, SEMA6A, TMPRSS3, SRSF7, COX7A2L, OR13J1, KRTAP3-2, SH2D4A, PCBP2, PTGS2, EYA1, CLDN5, SLC2A13, CETN3, CASD1, CITED4, ST8SIA6,
IGFBP3, RBM45, SOX7, AMFR, ATG4C, AGR3, ALDH3A2, STON1, PRSS23, PDF, CACNG1, CAPN13, SCAF8, PARD3B, CXCR1, RCAN3, TTC4, ZNF141, EFNA1, IL38, ITGB2, MIR374A, ARNT, PDE4DIP, BCAP29,
ABT1, RBM27, FKBP2, DDI2, CLN3, MIR548C, ZNF566, TMTC2, ARID5A, ASIC3, STK32C, RPS6KB1, VAMP8, RAB20, TPRG1, ZNF782, SLC35A3, RASEF, SNORD70, KGD4, KIAA1217, MUC20, MIR181C, LRATD2, GPR65,
MIR543, ARMC9, MIR345, HNRNPH1, CXXC5, ELF1, EEF1A2, IFT81, TLX3, HMGCS2, HS3ST5, PRRC1, MIR599, IL3, ZNF853, SETD3, DUSP5P1, TEX2, PPP3CC, MYO6, BATF, PEX7, IFNGR1, SULT2A1, CDC42SE1,
DLG4, RSL1D1, ZBTB7B, CST13P, SYPL1, LRIG2, LPIN3, RFC2, H2BC6, RANGAP1, ENTPD7, LARP1, DNM1L, SPIRE2, GPATCH1, TAL2, DSCR8, SPCS3, NAIF1, HSPA5, ZDHHC22, PRR15L, CXADR, MOCS1, POLA2,
PHLPP2, PIK3C2B, PRDM4, SLC2A14, VTCN1, TNNT2, ALYREF, CENPA, PKM, NUCKS1, SENP5, PHACTR1, SNX24, FRYL, CELF1, KRT18, ADORA3, FXYD2, RTF1, UTP3, ANXA3, YEATS2, RFESD, SASH3, CHPT1,
SEC16A, EDN2, RPTOR, RASSF1, MIR556, AMHR2, NDRG1, MCM3, FAM234B, PID1, CALR3, RPRD2, STX1A, GTF3A, SELENOV, ENAH, SFRP2, EVL, SLC37A3, ADGRF1, CEP290, SLC26A9, KYNU, FNTB, CSRNP2,
ZNF608, FAM184B, KRT8, FOXN2, TMEM186, MAML1, DHCR24, LIN54, EIF2B5, ATXN7L1, PLOD2, ZNF512B, ANXA6, PRDM7, ZBED6, HES5, IL9, IER5, KL, MIR548J, CDC50A, CAMK2G, SLC25A30, PSAP, SSH1,
ATXN3L, PRPS1, CHMP4B, CEBPB, DKK1, IFT25, FIGNL2, GNA13, SPAG16, HELLS, NEDD9, S100A11, STC1, MANBA, IRX2, PKP1, REN, ELP2, COG3, DYNC2I1, EFR3B, MESP1, NUDT9, TSKU, TLR5,
ARHGAP15, DEDD, SNORD125, TRHDE, DDX39A, REV1, DBX1, MDH2, CNKSR1, TGFB2, CPSF4L, SLC25A13, SFXN3, MRFAP1, CA5A, UBE2V1, BTRC, EIF2B2, YBX3, HNRNPA2B1, CRABP1, HSF1, BCL9L, IER3, RPS19,
INTS6, ZFX, NUDT16L2P, DLX1, UIMC1, MBTPS1, SEC11A, TLR6, TRIB1, MTREX, KCNK9, GHR, WDSUB1, MAP3K12, H4C4, PPP1R2, LIPH, SLC22A5, RPS27, RASGEF1C, PDZK1, PROX1, DYNLT4, INSIG1, TRIM33,
ACIN1, ODAM, YPEL5, MIR320B1, KLHL2, MIR1251, FAM3C, SEPSECS, PTPN7, AKAP5, LPAR1, HOMER1, DNAAF11, ADGRF4, RHPN2, AQP3, MIR1469, BAG3, ZBTB25, MESP2, OSR1, PDE3B, PRTG, NFE2L1, PCDHGA1,
SDCBP, OXCT2, CDR2, TMEM106B, CPA3, NMUR2, LMAN1L, TLK1, EPPK1, KRT19, TENT5C, ARF3, GABPB2, PSMD12, RGS16, CCDC47, DPEP2, MIR620, GALNT12, BCAS1, JPH2, KLK3, SNORD127, VWA3A, FAM120AOS,
KRT37, ORC2, BTBD1, FXR2, BRWD1, KCNC3, ELAC1, IRF9, SNX21, NPC2, SULT2B1, SMAD7, TOM1L2, SP100, CXCL9, CEP97, DYNC2H1, SNORA70E, NBL1, PSMC4, TCP11L1, SPAG1, PIK3R1, GNAS-AS1, ALDH1A3,
ESRG, TMEM164, FAM193B, CHML, SASH1, CTSK, MIXL1, PKP2, NYNRIN, TJP1, CLDN4, GPR78, HAR1B, EPM2A, SCRN2, CLIP4, EVI2A, NDFIP1, PPA1, FREM2, CDC42BPA, ZNF22, HSPA4, IL22RA2, MIR600,
HOXA1, ZNF444, TPM3, PHTF2, PALD1, SYF2, RASSF3, GTPBP4, ARMCX4, DIS3L2, TMEM154, SMARCD2, HINT1, MIR2052, C1QTNF6, DEGS2, EYA3, OR8S1, CYCSP52, RARRES2, GLRX2, PRMT5, EXPH5, BBS4, SCTR,
CLU, LDHAL6B, CAP2, INHBB, ETNK2, UBE2J1, ZNF736, SNORD45B, ATP6V0A2, LPP, FANCA, ANKRD35, SIVA1, MIR1252, LRBA, CAMK1G, MFSD2A, WWP1, IL1RN, ETV3, MANEA, BRI3, MIR24-2, LINC00312, ELOVL4,
UNK, CAPN5, KLHDC8A, MAPK1, TRIM55, MIR585, HYOU1, NUCB2, SH3RF2, PODXL2, CLEC4GP1, CADM1, TSPYL4, LBH, BNC1, MCUR1, PTTG1IP, RPS10P7, FSIP1, KPNA7, DMBT1, KISS1, CBR4, TMEM229B, DOK4,
NUDT3, TMBIM1, KCNK2, TCHHL1, ENPP2, ABCC3, SPMIP8, FMR1-AS1, BMP4, CD2BP2, SLC44A2, CFAP45, ESYT1, ACSL3, MED13L, GEMIN4, ARL15, IL24, EID1, MGST1, LINC00111, CRIP1, TPRA1, MFN2, COG1,
MTMR1, CKAP2L, HAUS6, SLC45A4, MTMR11, PRRC2C, ATL1, MDM4, VDAC2, ZNF281, CD9, ZNF707, MIR548G, RBP1, ZMYND11, TMEM31, CHSY1, IL10, MYO1E, PODXL, CSDE1, IL34, COQ8B, ASB4, PABPC4L,
PRINS, TMEM94, SNORD92, SNAR-E, CYP19A1, CSMD3, CTSV, MIR563, TCF23, JAG1, HSF2BP, TMEM212, ABRA, ACSS3, TMED3, DCTN6, SHPRH, KTN1, RAD23B, TJP2, SH3GLB2, SERPINA13P, H2AC15, BCOR, HDGFL1,
SLC22A15, PRPSAP2, PNKD, NVL, RGPD8, CCNA2, PLEKHB2, FAM131C, CAPN2, ADAMTSL4, ESYT3, SPARC, KIF13A, AVPR1B, ACTR1B, ADAR, PLA2G6, DNAI1, APLN, KDM2A, HOXB1, STK40, ASPM, NACA4P, LRRFIP2,
RAB21, MSX2, UBE2T, GRK6, LRTOMT, GMPPA, CLCF1, CALM2, GRIK3, IRS1, RAI1, OSBPL2, ZMYND8, IPMK, KCNJ8, TRIM45, CD36, SOWAHB, FTX, NAB2, EIF3E, CHD1L, RAB31, HES1, RAB15,
EXOG, ELAPOR1, CAPS2, B3GNT8, WIZ, TYW2, DHX30, CYP26A1, RDX, H4C16, SFMBT2, GUSB, CPNE7, AHNAK, MGP, VPS37C, GRHL2, CCDC43, PRH1, SGCA, FZD2, FBXL4, TDRD12, AFAP1, FOXJ3,
VEZF1, MAML3, OR4D2, AGBL5, TLE3, SLC28A2, FIS1, CD59, SLC4A11, KRT71, KDM3A, DLX4, EFHB, PSMG4, KDELR2, HNRNPF, CACYBP, SLC28A1, ARHGAP32, PNPLA1, CELSR2, MIR320C2, VESTAR, PKD1, ACVR2B,
LDOC1, KRT24, SPTAN1, DCAF7, CSPP1, HSD17B13, MSMB, ZNF552, MT2A, PRCC, GRK5, GEM, KLK13, CLDN22, FAM53C, GRB14, ITGB1, ELOVL2, ABCA12, PLA2G4F, MAP3K1, SLC22A20P, GDF15, LRRC1, SCCPDH,
ZC3H13, RERG, ZNF670, IDH2, SCFD1, DBR1, NQO1, DPT, AGFG1, MIR135A2, ANP32E, ID3, MIOS, SLCO2A1, MCEE, MARK4, UCA1, GPX2, ZDHHC16, EPB41L2, KCTD14, GDE1, MIR1293, CA14, PPP1R14D,
CYP4F8, HMCN1, ELF3, TRIM37, ACOT2, CDKL1, LAMP2, SYT12, SPRR3, COL9A3, CAMK4, IQGAP2, CTDSPL, BLTP3B, LMOD2, RAPGEF5, HMGB2, SLC48A1, CTAGE1, PRDX6, USP7, KRT80, MIR1204, APEX1, TRIM32,
BAALC, GNPNAT1, PMS2P3, ARHGEF37, ATP5MC1, LTA4H, RCSD1, GRAMD1C, MIR1208, ZNF44, PTGR2, RMDN3, KCNC4, TP53INP1, CCNP, LENG1, PEX13, B3GALNT1, TSPAN3, DCLRE1B, MALAT1, LMTK2, GCH1, FAM168A, COBL,
GLIPR1L1, HDLBP, ABCC11, MIR155, RNF7, ICOSLG, N4BP1, CADPS2, GRWD1, ATP2C2, CRISP1, CCN5, PRR14, PLLP, GPD1L, ADGRF3, PLEKHG7, TRIP13, ADAMTS17, NT5C3A, LAMB2, ADRA1B, MIRLET7I, DAP3, VPS37A,
NFIB, PTBP3, VIT, PLCD1, SLC19A2, PLAAT2, ACER2, RAPGEF3, RGS1, SEC31B, IGSF3, ORAI3, CIB3, ZXDC, PSMB4, TVP23A, DRC10, ZNF341, XTBD1, PTGS1, KDM5B, HES4, CRKL, SNORA70B, AKAP13,
IMP3, TRPC3, TMEM229A, NADK, SGK1, TM4SF19, ASPA, SHC3, ZNF367, PPP1R15A, ZC2HC1A, KCNJ15, IWS1, ARID3B, CIMAP1C, ADAMTS16, TMEM106C, MIR330, RGS2, NR2F2, FMN2, PLPP3, VEPH1, H2BC8, GPSM2,
CDKN1A, CARMIL1, CHN1, FST, SFMBT1, TBC1D22B, ATP1B1, CYB5R1, LHCGR, UBALD2, NXPE3, TBL1XR1, FOS, TOMM6, PAQR5, MIR30B, CPLX3, SNORA74B, XIAP, CGGBP1, HIVEP1, RABEP1, PRAME, EGLN1, MRPL49,
GALNT6, KLF6, UVRAG, P2RX2, MIR1203, SCPEP1, CMYA5, MIF4GD, TNFRSF8, BLCAP, ZDHHC7, NPNT, GIN1, TXNIP, SERPINB9, PIAS1, EVPL, SKIC3, SLC35B3, ARL8A, ZNF398, CHST12, ABHD16A, NMI
